# retinoic acid binding

Organism: Homo sapiens
Source: Harmonizome dataset GO Molecular Function Annotations 2023
Set type: molecular function
Association: gene-molecular function associations from curated gene annotations
Measurement: association by literature curation

Interacting selectively and non-covalently with retinoic acid, 3,7-dimethyl-9-(2,6,-trimethyl-1-cyclohexen-1-yl)-2,4,6,8-nonatetraenoic acid. (Gene Ontology, GO_0001972)

Genes (20):
- CYP2W1 (cytochrome P450 family 2 subfamily W member 1)
- SERPINA5 (serpin family A member 5)
- CYP26C1 (cytochrome P450 family 26 subfamily C member 1)
- LCN12 (lipocalin 12)
- CYP26A1 (cytochrome P450 family 26 subfamily A member 1)
- UGT1A10 (UDP glucuronosyltransferase family 1 member A10)
- CYP27C1 (cytochrome P450 family 27 subfamily C member 1)
- UGT1A9 (UDP glucuronosyltransferase family 1 member A9)
- NR2F2 (nuclear receptor subfamily 2 group F member 2)
- RARA (retinoic acid receptor alpha)
- UGT2B17 (UDP glucuronosyltransferase family 2 member B17)
- RXRA (retinoid X receptor alpha)
- UGT1A7 (UDP glucuronosyltransferase family 1 member A7)
- CYP26B1 (cytochrome P450 family 26 subfamily B member 1)
- UGT1A4 (UDP glucuronosyltransferase family 1 member A4)
- UGT1A6 (UDP glucuronosyltransferase family 1 member A6)
- UGT2B15 (UDP glucuronosyltransferase family 2 member B15)
- UGT2B7 (UDP glucuronosyltransferase family 2 member B7)
- UGT2B4 (UDP glucuronosyltransferase family 2 member B4)
- UGT1A8 (UDP glucuronosyltransferase family 1 member A8)

Link: http://amigo.geneontology.org/amigo/term/GO:0001972
